# SRSF3 (serine and arginine rich splicing factor 3)

Organism: Homo sapiens
Source: LncTarD

Positively regulated targets (1):
- VESTAR (VEGFC mRNA stability associated lncRNA): Esophagus squamous cell carcinoma, prognosis(-);cell metastasis(+); PMID 33771898
